Organism: Homo sapiens
Source: Harmonizome dataset GAD Gene-Disease Associations
Set type: disease
Association: gene-disease associations curated from genetic association studies
Measurement: genetic association by data aggregation from genome-wide association and other genetic association studies

Genes (162):
ABCA1, ABCG5, ABCG8, ABO, ACE, ADAMTS7, ADH1C, ADIPOQ, ADRB2, ADRB3, AGT, AGTR1, ALDH2, ANKS1B, APOA1, APOA4, APOA5, APOB, APOC1, APOC2, APOC3, APOC4, APOE, ASZ1, ATP4B,
ATXN2, BACE1, BAZ1B, BCAM, BCL3, BDKRB2, BMPR2, BUD13, C2CD5, CAMK1D, CAT, CBS, CCL2, CCR5, CCRL2, CELSR2, CETP, CHRNA1, CHRND, CHRNG, CRP, CYP19A1, CYP2C19, CYP2C9, CYP2D6,
DMRT1, DPT, DRD2, ESR1, ESR2, F10, F2, F5, F7, FABP2, FADS1, FADS2, FAM13C, FCER1A, FGB, FMN2, FOCAD, FOLH1, GCKR, GNB3, HCAR2, HMGCR, HMOX1, HSPA12B, ICAM1,
IFNE, IL10, IL18, IL1A, IL1B, IL1RN, IL6, IRS1, IRX4, ITGB3, KAT6B, LDLR, LIPC, LIPG, LPA, LPL, LTA, MCF2L, MEF2C, MEPE, MLXIPL, MMP9, MPP7, MTHFR, MTR,
MTRR, MTTP, NECTIN2, NMBR, NOS1AP, NOS3, NR3C1, NTN4, OPCML, OR10J1, OR10J3, P2RY12, PCSK9, PNPLA2, PON1, PPARA, PPARG, PROZ, PSRC1, PTGS1, PTPN11, RASIP1, REEP5, RETN, RGS8,
RNF214, RUFY3, SAA1, SAA2, SCARB1, SCN5A, SELE, SELP, SERPINE1, SH2B3, SHMT1, SIRT1, SLC44A5, SLC6A4, SLC8A1, SMARCA4, SRBD1, TENM4, TLR2, TLR3, TLR4, TLR5, TLR9, TNF, TOMM40,
TRIB1, UNC13C, VEGFA, VKORC1, VTA1, VWF, WNT2, WWOX, ZFHX3, ZNF385D, ZNF536, ZPR1

Gene list: cardiovascular diseases
